Relations of Homo sapiens CHST9 in MSigDB transcription factor motif sets, through Pathway Commons

CHST9 has its expression controlled by CEBPA; CEBPB; HOXA4; JUN; MAZ; NR3C1; SMAD3; STAT5A; STAT6; TAL1; TCF3; TCF4; ZEB1.